Gene set: H3K9me3 TERRA KD
Species: Homo sapiens
Database: Enrichr library Enrichr Users Contributed Lists 2020
Set type: gene lists contributed by users
Resource: https://maayanlab.cloud/Enrichr

Genes (471):
A1CF, AASDHPPT, ABHD6, ACO1, ADARB2, ADCYAP1, ADGRE2, ADGRE5, ADGRG6, ADGRL2, ADGRL3, ADRA1A, AGA, AJAP1, AKIRIN2, AKR1D1, AMOT, ANKLE1, ANKRD10, ANKRD24, ANKS6, ANO1, ARL14, ARMC9, ASMT,
AVPR1A, AXIN2, B3GNT7, BAMBI, BARD1, BBOX1, BCAS3, BCCIP, BICD1, BLOC1S5, BST1, C6, CAAP1, CACNA2D3, CADM2, CAMK1D, CAPN2, CAPN8, CASP8, CBLB, CCDC121, CCDC150, CCDC28A, CCL28, CCNG2,
CCR1, CD28, CD55, CDH26, CDH3, CDH7, CDH9, CDK15, CDKAL1, CELF4, CENPW, CEP128, CEP152, CETN2, CHD9, CHN1, CHRM3, CHST11, CHST13, CHST2, CHST9, CKLF, CLCN4, CLDN18, CLEC2D,
CMC1, CMC2, CNKSR3, CNTN3, CNTN5, CNTNAP2, CNTNAP3, CNTNAP3B, CNTNAP3C, COA5, COL4A6, COX14, COX7C, CPEB2, CR2, CREB3L1, CSF2RA, CSRP2, CTCFL, CTNND1, CTR9, CXCR4, CYLC2, CYP26C1, DAB2,
DAPK1, DCC, DERL1, DESI2, DHRS2, DHRSX, DIRAS2, DISP3, DMP1, DNAH17, DNAH5, DNAJB9, DOCK6, DPPA4, DSEL, DTNBP1, DTWD2, DTX1, DUSP6, EBF3, EDIL3, EDN1, EEPD1, EFCAB3, EFHB,
EFNA5, EFR3A, EHD3, ELL2, ENDOU, ENPP3, EPHA3, EPHA6, EPHA7, ERC2, ERCC4, ETHE1, EZH2, EZR, FAM43A, FAT3, FCRL3, FCRL5, FEZF2, FGF14, FGG, FLT1, FOXG1, FOXO1, FRMD3,
FRMD4A, FUT9, FZD3, FZD8, GALNT3, GALNT5, GAPT, GCSH, GDNF, GDPD4, GJA1, GLI3, GLT1D1, GMDS, GNG4, GPC6, GPD1L, GPR12, GPR132, GPR139, GPR65, GPR84, GPR85, GREB1, GSAP,
GUCY1A2, GXYLT1, HEY2, HGF, HHIP, HHLA1, HIVEP1, HLCS, HLF, HMBOX1, HMOX2, HNF4G, HPCAL1, HS6ST3, HSBP1, HTR1A, HTR1F, ICA1, IGSF10, IKZF2, IL3RA, INSR, INTS12, IPO11, IQGAP1,
ISL1, ITM2A, JAG1, JAM3, KANK4, KBTBD12, KCNA4, KCNAB2, KCNH1, KCNH8, KCNIP4, KCNS3, KIF26B, KIF5B, KLHL33, KLHL4, KLHL9, KLRB1, KYAT1, LAMA1, LARGE1, LARP6, LHFPL2, LIMD1, LRFN2,
LRRC4C, LRRFIP2, LRRN3, LSAMP, LSMEM1, LUC7L, LUZP2, LY96, MAP10, MAP3K4, MAP3K7, MATN1, MBNL1, MBTPS2, METTL4, MEX3C, MID1, MIR148A, MIR760, MITF, MKI67, MKX, MLIP, MMP16, MMRN2,
MOCOS, MORC3, MPDZ, MREG, MRPL1, MRPS30, MYO5B, MZT1, NAALADL2, NALCN, NAP1L3, NAV2, NCAM2, NCF4, NEDD4L, NELL1, NEMP1, NETO2, NKX2-6, NNT, NOL4, NPBWR1, NPFFR1, NPVF, NR1D2,
NRG3, NRIP1, NUP133, NYAP2, OLFM1, OLFM4, OPRK1, OSMR, PABPC5, PAG1, PAPSS1, PAX9, PCBP3, PCDH20, PCMTD1, PCSK9, PDCD1, PDE1C, PDE3A, PDE7B, PDGFA, PDZRN3, PEPD, PEX2, PFN4,
PGK1, PHACTR2, PHF21A, PHF3, PHF8, PHYKPL, PIANP, PITX2, PLA2G4A, PLCE1, PLCXD1, PLD1, PLK2, PLPP7, PLXNC1, PNPLA3, POLR3A, POM121L12, PON2, POU3F4, PPA2, PPM1F, PPP1R3A, PPP1R9A, PPP2R2B,
PPP6C, PRDM2, PROS1, PRR32, PSD3, PTCHD3, PTHLH, PTK2, PWP1, PXT1, PXYLP1, QRSL1, RAB18, RAB1A, RAG2, RANBP3L, RAPGEF6, RASSF9, RAVER2, RBBP6, RBFOX1, RBM24, RBM43, REV3L, RFC3,
RFPL4B, RHOU, ROR2, ROS1, RPAP3, RPL10L, RPL34, RPLP1, RPS6KA3, RTKN2, RXFP4, SATL1, SCN8A, SEC22C, SELENOF, SELENOI, SEMA3A, SEMA3D, SEMA5B, SENP2, SERTAD2, SFI1, SH3BGRL2, SH3GLB1, SLAIN1,
SLC14A2, SLC16A14, SLC35D3, SLC38A1, SLC4A3, SLC4A4, SLIT2, SMIM10L1, SNTG1, SNX19, SNX20, SNX29, SNX29P2, SOCS6, SORCS1, SP4, SPACA1, SPATA16, SPIC, SPTB, STC2, STEAP4, STK32B, STMN2, STXBP6,
SYMPK, SYT10, TAP2, TASP1, TBL1XR1, TBX15, TECRL, TENM1, TEP1, TFAP2B, THOC2, THOC3, THUMPD2, TLL2, TMC2, TMED10, TMEFF2, TMEM132B, TMEM132E, TMEM135, TMEM161B, TMEM196, TMEM232, TMPRSS15, TNKS,
TOX3, TPD52L1, TPK1, TPM2, TRAF3IP3, TRAK1, TRAPPC11, TRAPPC6B, TRHDE, TRIML1, TRMT11, TRPC6, TRPS1, TSN, TTBK2, TTC14, TTC27, TUSC1, TYRP1, TYW5, UFL1, ULBP1, ULBP2, ULBP3, UNC93A,
UPP1, USF3, USP13, UVRAG, VEPH1, VSTM2A, WAC, WDR48, WDR76, WIF1, WLS, XKR6, XKRX, XPO1, YTHDC2, YWHAQ, ZBTB14, ZC3H15, ZC3HAV1L, ZDHHC17, ZYG11B
